Gene set: osteoporosis
Species: Homo sapiens
Database: Harmonizome dataset DISEASES Text-mining Gene-Disease Association Evidence Scores
Description: Reduction of bone mass without alteration in the composition of bone, leading to fractures. Primary osteoporosis can be of two major types: postmenopausal osteoporosis (OSTEOPOROSIS, POSTMENOPAUSAL) and age-related or senile osteoporosis. (Experimental Factor Ontology, EFO_0003882)
Set type: disease
Association: gene-disease associations from automated text-mining of biomedical literature
Measurement: association by text-mining

Genes (489):
BGLAP, PTH, ALPG, ALPL, ALPP, CALCA, TNFRSF11B, ESR1, SOST, CTSK, VDR, TNFSF11, RUNX2, LRP5, IGF1, BMP2, ACP3, SP7, NFATC1, COL1A1, COL1A2, SLC51A, DKK1, CALCR, ESR2,
LEP, SPP1, SHBG, MGAM, IL6, CASR, PTHLH, FDPS, PTH1R, LRP6, TNF, TBX1, KL, RALA, NFAT5, FOS, IBSP, TGFB1, GC, TNFRSF11A, IGFBP3, MRPL49, GCM2, DCSTAMP, ALB,
GET4, ATP12A, ATP4A, SULT2A1, INS, XPNPEP1, NR3C1, TRAF6, PPARG, AR, TBCA, GNRH1, ZNF384, ZBTB40, CRP, IL1B, CTSS, POMC, SPARC, LCT, S100G, MGP, FGF23, NOG, WNT16,
WNT3A, OSCAR, SRC, BMP7, THSD7A, WLS, BMP4, TRPV6, PLEKHO1, WNT10B, MEPE, TRPV5, SFRP1, HSD11B1, SEBOX, DNAH8, AKT1, RAP1A, SLC7A7, ARHGEF3, WRN, KREMEN2, SRR, JUN, GGCX,
AHSG, SOX6, TMEM119, TCF4, MTHFR, ATF4, CYP27B1, GORAB, CCDC170, INSL3, CA2, MMP9, PGRMC1, HMGCR, CYP19A1, HSD11B2, FRZB, BMP6, WNT1, CSF1R, CSN1S1, SIRT1, IL1RN, DMRTA1, RXFP2,
MMP13, FABP4, ZNF467, ASPSCR1, GGPS1, IL11, EGFL6, ESRRA, IL1A, OSBPL1A, FGF2, NELL1, ALOX15, ADIG, IAPP, TMEM135, APOE, KLHL27, CASP3, IGFBP5, SMS, CDC14B, KY, GPATCH1, CD4,
LPL, NR1I2, ZNF410, CREB1, ZNF446, LOX, SP1, ATP6V0D2, CYP2R1, DKK2, ITGA1, DLX5, SERHL, THSD4, HNF4A, SOD2, SPTBN1, GHRL, NOTCH2, GPX1, NOTCH2NLA, HIVEP3, KNTC1, SLC7A11, NOTCH1,
GPR55, SLC9B2, SRP9, SRP9P1, EPHA4, ACE, KHDRBS3, VAV3, FSHR, GPX5, GPX4, BGN, ZDHHC13, MAPK8, DBT, SEMA4D, NPY, IL6R, QRFP, FOSL1, CNR1, CLDN11, LEPR, WNT5B, CD79A,
DCAF13, FN1, CYP4V2, ZSCAN10, CRTAP, SMURF1, TNFRSF1B, EMP1, ATP6V0A1, NAA20, PRRC2A, GHR, KLK3, JAG1, CLCN7, IL20RA, PRL, WWP1, WASF2, LDLR, SCOC, CYP24A1, RNF185, CRH, PRELID3B,
AXIN2, OSM, PTS, FAM9B, NF1, POSTN, HTR1E, CER1, CARTPT, FAM3C, PHEX, FST, GGT1, PTGS2, CST3, TNFRSF1A, PPIP5K1, P2RX7, HOPX, FICD, AHR, STARD3NL, CSK, TPH1, PLCL1,
NOS3, PDE4A, SSU72, HTR1B, NPS, TRIM25, IGFBP2, OXTR, GHRH, OCSTAMP, DCDC1, CDX2, WIF1, MX1, CALB1, CPED1, IRAK3, OGN, IHH, MMP1, MAPK3, IL7, SIRT2, NRM, PLXNA2,
SNRNP70, CFD, PTGER4, FAM131C, KREMEN1, SFRP4, TMEM14A, PLEKHG2, SBDS, CBS, CA5A, CCN6, TGFB2, SMAD4, MSX2, TRPM7, PLS3, B2M, PPARA, HHIPL2, ONECUT3, TMED2, MSTN, ATP1B3, CMPK2,
BAX, ATP5PB, UBE2K, TXNRD2, CAT, NUP205, PKIG, COG2, NIPBL, FTL, NUDT16, FTH1, CASP9, DLK2, TREML2, CA8, SP6, LMNA, UBA5, ZFYVE1, IARS1, MMP2, TSPO, KHDRBS1, COL2A1,
AKAP6, DCHS2, MAF, LTF, VEGFA, VKORC1, TBC1D8, UGT2B17, CYP3A7, IGFBP4, HIVEP2, MIR9-1HG, SLC26A2, BMP3, GDF2, NIPSNAP3B, MBTPS1, HEBP1, LAX1, SOSTDC1, P3H1, ADCY2, MATN2, FAM120A, ZMPSTE24,
SIRPA, CTNNB1, QPCT, CYP3A4, SLC25A18, GATAD2B, CA10, CYP21A2, TYROBP, CSF1, CA1, SULT1E1, DVL2, NOL3, HYLS1, PRDM11, ZNF516, PGR, FLNB, C10orf88, GCG, NFYB, ADGRV1, TAC1, CABIN1,
GOLGA6B, GOLGA6A, EGFL8, PTK2B, CTSL, TRAM2, PCDH8, CTF1, SEC24C, CYP4F11, COMP, MAB21L2, IRS2, CD47, PRKCZ, SIRT5, SIRT4, FGF1, CA3, INPP4B, SQSTM1, TRPM6, ADM, BMP15, CALM2,
MAP3K7CL, SIRT7, NHERF1, DDX60, FBXO15, SHOX, CTSB, GIMAP1, NETO1, TRPV1, TRH, IGFBP1, DPYD, SERPINC1, PLPP6, FUCA1, THNSL2, CNR2, NOVA2, RETN, PROS1, MMP3, CA7, DTNBP1, GAB2,
STAT3, MBIP, WNT4, MYCBP2, CNOT3, RAC2, IRS1, MITF, ERCC8, JUNB, ITGB3, CA14, DUSP1, COL6A1, FOXL1, UQCC1, TESMIN, MTOR, KMT2A, S1PR2, NRIP1, ITGAV, SLC12A3, SIK1, LEF1,
PRIMA1, ALDH7A1, ALOX5, AKAP11, ICAM1, TRPS1, TOB2, COPG1, TGFB3, ARHGAP1, HRAS, RNF19B, MIF, CALM3, ANKRD28, FABP3, MPIG6B, PCNA, ACVR2A, TWF1, SIRT6, BCL2L1, IFNE, NFKBIA, CALM1,
CCDC34, TSPAN3, RAB5C, UGT1A8, CAPNS1, IL20RB, CA13, ITPK1, RPS19BP1, RBMS3, OR10T2, F3, CCND1, LCK
